Gene set: univalent meiotic chromosomes WBPhenotype:0002013
Species: Caenorhabditis elegans
Database: WormEnrichr library RNAi Phenotypes WormBase 2018
Set type: genes associated with a phenotype

Genes (22):
- skr-1 (Skp1-related protein)
- fbxa-108 (F-box domain-containing protein)
- skr-2 (Skp1-related protein)
- Y41C4A.7 (FACT complex subunit)
- htp-2 (HORMA domain-containing protein)
- him-17 (High Incidence of Males (increased X chromosome loss))
- fbxa-107 (F-box domain-containing protein)
- rsa-2 (Regulator of spindle assembly protein 2)
- H04D03.6 (MLX-interacting protein;Ovule protein)
- syp-3 (Synaptonemal complex protein 3)
- lig-4 (DNA ligase IV)
- cls-2 (Protein CLASP-2;TOG domain-containing protein)
- tra-1 (Sex-determining transformer protein 1)
- syp-2 (Biogenesis of lysosome-related organelles complex 1 subunit 1)
- pph-4.1 (Serine/threonine-protein phosphatase 4 catalytic subunit 1)
- rad-50 (DNA repair protein rad-50;Zinc-hook domain-containing protein)
- nex-2 (Annexin)
- syp-1 (uncharacterized protein)
- rad-51 (DNA repair protein RAD51 homolog)
- rec-8 (Meiotic recombination protein rec-8)
- syp-4 (Synaptonemal complex protein 4)
- htp-1 (HORMA domain-containing protein)
